Organism: Homo sapiens
Source: miEAA, miRPathDB GO Molecular function mature

microRNAs (12):
hsa-miR-4282, hsa-miR-6833-3p, hsa-miR-27a-3p, hsa-miR-4768-5p, hsa-miR-1299, hsa-miR-6731-5p, hsa-miR-1277-5p, hsa-miR-6809-3p, hsa-miR-8085, hsa-miR-3141, hsa-miR-548a-3p, hsa-miR-27b-3p

microRNA set: AU-rich element binding
